microRNA set: GAAGAGC
Species: Gallus gallus
Database: miEAA, miRBase Seed family mature

microRNAs (1):
gga-miR-12214-5p
